Organism: Danio rerio
Source: Alliance of Genome Resources disease annotations
Evidence codes: IEA electronic annotation; TAS traceable author statement

Associated genes (1):
- epg5 (ectopic P-granules 5 autophagy tethering factor): implicated via orthology, IEA based on EPG5 (Hsa), Epg5 (Dme) | implicated, TAS (ia31) PMID:30806141

Disease: Vici syndrome
A syndrome characterized by callosal agenesis, cataracts, cardiomyopathy, combined immunodeficiency and hypopigmentation. It has material basis in mutation in the EPG5 gene on chromosome 18q12.3.
Identifier: DOID:0060356
Synonyms: absent corpus callosum, cataract immunodeficiency; EPG5-RELATED CONDITION; immunodeficiency with cleft lip/palate, cataract, hypopigmentation, and absent corpus callosum; VICIS
Parent terms: is a autosomal recessive disease; is a syndrome; is a cataract; is a Agenesis of Corpus Callosum
